ethanolamine transport
Rattus norvegicus, Gene Ontology annotations

The directed movement of ethanolamine into, out of or within a cell, or between cells, by means of some agent such as a transporter or pore. Ethanolamine (2-aminoethanol, monoethanolamine) is an amino alcohol that occurs widely in living organisms as a constituent of certain types of phospholipids, such as phosphatidylethanolamine.

Identifier: GO:0034229
Synonyms: 2-aminoethanol transport; monoethanolamine transport
Parent terms: is a amine transport; is a organic hydroxy compound transport
Aspect: biological process
Evidence codes: IEA electronic annotation; ISO sequence orthology; ISS sequence or structural similarity

Genes annotated directly (4):
- Flvcr1 (FLVCR choline and heme transporter 1): involved in, IEA
- Flvcr2 (FLVCR choline and putative heme transporter 2): involved in, IEA
- Slc44a1 (solute carrier family 44 member 1): involved in, ISS; ISO
- Slc44a2 (solute carrier family 44 member 2): involved in, ISS; ISO
